# PMC6195642 F1

Organism: Homo sapiens
Source: Enrichr library PFOCR Pathways 2023
Set type: genes read from a pathway figure of a published paper
Resource: https://pfocr.wikipathways.org/

Genes (20):
- IRS1 (insulin receptor substrate 1)
- RICTOR (RPTOR independent companion of MTOR complex 2)
- SYK (spleen associated tyrosine kinase)
- CD79A (CD79a molecule)
- PDCD4 (programmed cell death 4)
- MTOR (mechanistic target of rapamycin kinase)
- GSK3B (glycogen synthase kinase 3 beta)
- FOXO3 (forkhead box O3)
- BCR (BCR activator of RhoGEF and GTPase)
- PDK1 (pyruvate dehydrogenase kinase 1)
- TSC2 (TSC complex subunit 2)
- LYN (LYN proto-oncogene, Src family tyrosine kinase)
- IRS2 (insulin receptor substrate 2)
- CD79B (CD79b molecule)
- BTK (Bruton tyrosine kinase)
- BLNK (B cell linker)
- TSC1 (TSC complex subunit 1)
- FOXO1 (forkhead box O1)
- PTEN (phosphatase and tensin homolog)
- RHEB (Ras homolog, mTORC1 binding)

Study: PMC6195642
